Organism: Homo sapiens
Source: Harmonizome dataset GeneRIF Biological Term Annotations
Set type: biological term
Association: gene-biological term associations from literature-supported statements describing functions of genes
Measurement: association by literature curation

Genes (14):
- ACACB (acetyl-CoA carboxylase beta)
- ANGPTL4 (angiopoietin like 4)
- ATF6 (activating transcription factor 6)
- CRP (C-reactive protein)
- ENO2 (enolase 2)
- ENPP1 (ectonucleotide pyrophosphatase/phosphodiesterase 1)
- FABP3 (fatty acid binding protein 3)
- GHRL (ghrelin and obestatin prepropeptide)
- GPBAR1 (G protein-coupled bile acid receptor 1)
- HNF4A (hepatocyte nuclear factor 4 alpha)
- NEFL (neurofilament light chain)
- NPPB (natriuretic peptide B)
- TNF (tumor necrosis factor)
- TRPM5 (transient receptor potential cation channel subfamily M member 5)

Gene list: prediabetic
